Organism: Gallus gallus
Source: Gene Ontology annotations
Aspect: biological process
Evidence codes: IEA electronic annotation

Genes annotated directly: involved in, IEA (7):
TASOR, PPHLN1, MPHOSPH8, SETDB1, TNRC18, MORC1, SMYD5

Further genes annotated to more specific terms (7):
- DNMT3A (DNA methyltransferase 3 alpha)
- FKBP6 (FK506 binding protein 6)
- MAEL (maelstrom spermatogenic transposon silencer)
- PIWIL1 (piwi like RNA-mediated gene silencing 1)
- TDRD1 (tudor domain containing 1)
- TDRD5 (tudor domain containing 5)
- TDRD9 (tudor domain containing 9)

GO term: transposable element silencing by heterochromatin formation
A transposable element silencing mechanism involving heterochromatin assembly. Heterochromatin is a chromatin conformation that is refractory to transcription.
Identifier: GO:0141005
Parent terms: is a transposable element silencing; is a constitutive heterochromatin formation
Child terms with annotated genes: transposable element silencing by piRNA-mediated heterochromatin formation (2); transposable element silencing by piRNA-mediated DNA methylation (6)
